Relations of Homo sapiens PTPRZ1 in curated interaction databases, through Pathway Commons

PTPRZ1 interacts with ACTA2 (BioGRID) [PMID 33961781]; ADD2 (HPRD) [PMID 16105548]; ALK (IntAct/HPRD) [PMID 17681947]; ARHGAP35 (HPRD) [PMID 16513268]; CDK5R1 (BioGRID) [PMID 29651006]; CNTN1 (IntAct/DIP/BioGRID) [PMID 12700241, 21969550]; CSK (IntAct) [PMID 19167335]; CTNNB1 (BioGRID/HPRD) [PMID 10706604]; DDX39A (BioGRID) [PMID 32393512]; ERBB2 (IntAct) [PMID 19167335]; FYN (BioGRID/HPRD) [PMID 15925565]; GIT1 (BioGRID/HPRD) [PMID 11381105]; HMGB1 (BioGRID) [PMID 9507007]; HPCAL1 (BioGRID) [PMID 11707406]; IL34 (BioGRID) [PMID 23744080]; ITGAV (IntAct/BioGRID) [PMID 19141530, 20639902]; ITGB3 (IntAct/BioGRID) [PMID 19141530, 20639902]; KEAP1 (IntAct) [PMID 34591642]; LCK (IntAct) [PMID 19167335]; LGALS1 (BioGRID) [PMID 18838383, 33961781]; LGALS3 (IntAct/BioGRID) [PMID 26186194, 28514442, 33961781]; MDK (BioGRID/HPRD) [PMID 10212223]; MGAT5B (BioGRID) [PMID 18838383]; NCL (BioGRID) [PMID 23161541]; PIK3CA (IntAct) [PMID 34591642].
PTPRZ1 interacts with PRNP (IntAct/BioGRID) [PMID 29791485]; PTN (BioGRID/HPRD) [PMID 10706604, 25644401]; PTPRF (BioGRID) [PMID 21976490]; PXN (IntAct) [PMID 19167335]; SELENOH (BioGRID) [PMID 33961781]; SPECC1L (BioGRID) [PMID 33961781]; TNF (IntAct) [PMID 20195357]; TNR (BioGRID) [PMID 9507007]; TRIM67 (BioGRID) [PMID 36215168]; VEGFA (BioGRID) [PMID 25644401]; WAS (IntAct) [PMID 19167335].